Organism: Schizosaccharomyces pombe
Source: PomBase single-locus phenotype annotations

Genes whose perturbation gives this phenotype (1):
- erd1 (EXS domain-containing protein): erd1delta (deletion, microscopy) PMID:33536395

Phenotype: abolished protein localization to endoplasmic reticulum, with protein mislocalized to cell surface
A cell phenotype observed in the vegetative growth phase of the life cycle in which the localization of a protein to the endoplasmic reticulum is abolished, and some of the protein is present at the cell surface instead.
Identifier: FYPO:0007800
Synonyms: abolished luminal ER protein retention; abolished protein localization to endoplasmic reticulum, with protein mislocalized to cell surface during vegetative growth; abolished protein localization to ER, with protein mislocalized to cell surface
Parent terms: is a abnormal protein localization to endoplasmic reticulum during vegetative growth; is a protein mislocalized to cell surface during vegetative growth; is a abolished protein localization to endoplasmic reticulum
